ectopia lentis with ectopia of pupil
Rattus norvegicus, Alliance of Genome Resources disease annotations

An eye disease characterized by displacement of the lenses and the pupils in association with other ocular anomalies that has material basis in homozygous or compound heterozygous mutation mutation in the ADAMTSL4 gene on chromosome 1q21.2.

Identifier: DOID:0111648
Synonyms: ectopia lentis et pupillae
Parent terms: is a autosomal recessive disease; is a pupil disease; is a Ectopia Lentis
Evidence codes: IEA electronic annotation

Associated genes (2):
- Adamtsl4 (ADAMTS-like 4): implicated via orthology, IEA based on ADAMTSL4 (Hsa), adamtsl4 (Dre)
- Thsd4 (thrombospondin type 1 domain containing 4): implicated via orthology, IEA based on adamtsl4 (Dre)
